Organism: Homo sapiens
Source: Gene Ontology annotations
Aspect: biological process
Evidence codes: IBA biological aspect of ancestor

Genes annotated directly (1):
- PFDN5 (prefoldin subunit 5): involved in, IBA

GO term: RNA polymerase III assembly
The aggregation, arrangement and bonding together of a set of components to form the eukaryotic RNA polymerase III complex.
Identifier: GO:1990115
Synonyms: DNA-directed RNA polymerase III complex assembly; RNA Polymerase III complex assembly
Parent terms: is a protein-containing complex assembly
